Gene list: H3K4me3_fibroblast of pulmonary artery_hg19_1
Species: Homo sapiens
Database: Harmonizome dataset ENCODE Histone Modification Site Profiles
Set type: histone modification site profile
Association: gene-histone modification site profile associations by modification of histone near gene in cell line
Measurement: histone DNA-binding by ChIP-seq

Genes (2163):
A4GALT, AAAS, AACS, AADAT, AAGAB, AAK1, AAMDC, AAMP, AANAT, AAR2, AARD, AARS1, AARS2, AARSD1, AASDH, AASDHPPT, AASS, AATF, ABAT, ABCA1, ABCA10, ABCA11P, ABCA17P, ABCA2, ABCA3,
ABCA5, ABCA6, ABCA7, ABCA8, ABCA9, ABCB10, ABCB4, ABCB6, ABCB7, ABCB8, ABCB9, ABCC1, ABCC10, ABCC3, ABCC4, ABCC5, ABCC6P1, ABCC6P2, ABCD1, ABCD2, ABCD3, ABCD4, ABCE1, ABCF2, ABCF3,
ABCG1, ABCG2, ABCG4, ABHD1, ABHD10, ABHD11, ABHD12, ABHD12B, ABHD13, ABHD14A, ABHD14A-ACY1, ABHD14B, ABHD15, ABHD17A, ABHD17B, ABHD17C, ABHD18, ABHD2, ABHD3, ABHD4, ABHD5, ABHD6, ABHD8, ABI1, ABI2,
ABI3BP, ABL1, ABL2, ABLIM2, ABLIM3, ABRACL, ABT1, ABTB1, ABTB2, ABTB3, ACAA1, ACAA2, ACACA, ACAD10, ACAD11, ACAD8, ACAD9, ACADL, ACADM, ACADS, ACADSB, ACADVL, ACAP2, ACAP3, ACAT1,
ACAT2, ACBD3, ACBD4, ACBD5, ACBD6, ACBD7, ACCS, ACD, ACE, ACER2, ACER3, ACHE, ACIN1, ACLY, ACO1, ACO2, ACOT11, ACOT12, ACOT13, ACOT2, ACOT4, ACOT7, ACOT8, ACOT9, ACOX1,
ACOX2, ACOX3, ACP1, ACP2, ACP3, ACP6, ACRBP, ACSF2, ACSF3, ACSL1, ACSL3, ACSL4, ACSL6, ACSM3, ACSS1, ACSS2, ACSS3, ACTA2, ACTB, ACTC1, ACTG1, ACTL10, ACTL6A, ACTMAP, ACTN1,
ACTN2, ACTN3, ACTN4, ACTR10, ACTR1A, ACTR1B, ACTR2, ACTR3, ACTR3B, ACTR3C, ACTR5, ACTR6, ACTR8, ACTRT3, ACVR1, ACVR1B, ACVR1C, ACVR2A, ACVR2B, ACVRL1, ACY1, ACYP1, ACYP2, ADA, ADAM10,
ADAM11, ADAM12, ADAM15, ADAM17, ADAM19, ADAM22, ADAM23, ADAM28, ADAM32, ADAM33, ADAM9, ADAMTS1, ADAMTS10, ADAMTS12, ADAMTS14, ADAMTS15, ADAMTS17, ADAMTS19, ADAMTS2, ADAMTS3, ADAMTS4, ADAMTS5, ADAMTS6, ADAMTS7, ADAMTS9,
ADAMTS9-AS2, ADAMTSL1, ADAMTSL4, ADAMTSL5, ADAP1, ADAP2, ADAR, ADARB1, ADAT1, ADAT2, ADAT3, ADCK1, ADCK2, ADCK5, ADCY1, ADCY3, ADCY4, ADCY5, ADCY6, ADCY9, ADD1, ADD2, ADD3, ADGB, ADGRA2,
ADGRA3, ADGRB2, ADGRB3, ADGRE2, ADGRE5, ADGRF3, ADGRG2, ADGRG6, ADGRL1, ADGRL2, ADGRL4, ADGRV1, ADH5, ADHFE1, ADI1, ADIPOR1, ADIPOR2, ADISSP, ADK, ADM, ADM2, ADM5, ADNP, ADNP2, ADO,
ADORA1, ADORA2B, ADPGK, ADPRH, ADPRM, ADPRS, ADRA1A, ADRA1B, ADRA1D, ADRA2A, ADRB1, ADRB2, ADRM1, ADSL, ADSS1, ADSS2, AEBP1, AEBP2, AEN, AFAP1, AFAP1L1, AFAP1L2, AFF1, AFF2, AFF4,
AFG3L1P, AFG3L2, AFMID, AFTPH, AGA, AGAP1, AGAP11, AGAP3, AGBL2, AGBL3, AGBL4, AGBL5, AGFG1, AGFG2, AGGF1, AGK, AGL, AGMAT, AGMO, AGO1, AGO2, AGO3, AGO4, AGPAT1, AGPAT2,
AGPAT3, AGPAT4, AGPAT5, AGPS, AGRN, AGRP, AGTPBP1, AGTR1, AGTRAP, AHCTF1, AHCY, AHCYL1, AHCYL2, AHDC1, AHI1, AHNAK, AHNAK2, AHR, AHSA1, AHSA2P, AIDA, AIF1L, AIFM1, AIFM2, AIFM3,
AIG1, AIMP1, AIMP2, AIP, AIRIM, AJM1, AJUBA, AK1, AK2, AK3, AK4, AK5, AK7, AK8, AK9, AKAP1, AKAP10, AKAP11, AKAP12, AKAP13, AKAP5, AKAP7, AKAP8, AKAP8L, AKAP9,
AKIP1, AKIRIN1, AKIRIN2, AKR1A1, AKR1B1, AKR1B15, AKR1C1, AKR1E2, AKR7A2, AKR7A3, AKR7L, AKT1, AKT1S1, AKT2, AKT3, AKTIP, ALAD, ALAS1, ALCAM, ALDH16A1, ALDH18A1, ALDH1A2, ALDH1A3, ALDH1B1, ALDH1L1,
ALDH1L2, ALDH2, ALDH3A2, ALDH3B1, ALDH4A1, ALDH5A1, ALDH6A1, ALDH7A1, ALDH9A1, ALDOA, ALDOC, ALG1, ALG10, ALG10B, ALG11, ALG12, ALG13, ALG14, ALG1L1P, ALG2, ALG3, ALG5, ALG6, ALG8, ALG9,
ALKBH1, ALKBH2, ALKBH3, ALKBH4, ALKBH5, ALKBH6, ALKBH7, ALKBH8, ALMS1, ALOX15B, ALOX15P1, ALOXE3, ALPK1, ALS2, ALS2CL, ALX1, ALYREF, AMACR, AMBRA1, AMD1, AMDHD1, AMDHD2, AMER1, AMER2, AMFR,
AMHR2, AMIGO1, AMIGO2, AMIGO3, AMMECR1L, AMN, AMN1, AMOT, AMOTL1, AMOTL2, AMPD2, AMPD3, AMPH, AMZ2, AMZ2P1, ANAPC1, ANAPC10, ANAPC11, ANAPC13, ANAPC15, ANAPC16, ANAPC2, ANAPC4, ANAPC5, ANAPC7,
ANG, ANGEL1, ANGEL2, ANGPT1, ANGPT2, ANGPTL1, ANGPTL2, ANGPTL4, ANGPTL5, ANK2, ANK3, ANKAR, ANKDD1A, ANKEF1, ANKFY1, ANKH, ANKHD1, ANKHD1-EIF4EBP3, ANKIB1, ANKLE1, ANKLE2, ANKMY1, ANKMY2, ANKRA2, ANKRD1,
ANKRD10, ANKRD11, ANKRD12, ANKRD13A, ANKRD13B, ANKRD13C, ANKRD13D, ANKRD16, ANKRD17, ANKRD18A, ANKRD18B, ANKRD18DP, ANKRD20A1, ANKRD20A2P, ANKRD20A3P, ANKRD20A5P, ANKRD24, ANKRD26, ANKRD27, ANKRD28, ANKRD29, ANKRD30BL, ANKRD31, ANKRD33B, ANKRD34A,
ANKRD34B, ANKRD35, ANKRD36, ANKRD36B, ANKRD36BP2, ANKRD37, ANKRD39, ANKRD40, ANKRD42, ANKRD44, ANKRD45, ANKRD46, ANKRD49, ANKRD50, ANKRD52, ANKRD53, ANKRD54, ANKRD6, ANKRD63, ANKRD9, ANKS1A, ANKS1B, ANKS3, ANKS6, ANKZF1,
ANLN, ANO10, ANO2, ANO3, ANO5, ANO6, ANO8, ANOS1, ANP32A, ANP32B, ANP32E, ANPEP, ANTXR1, ANTXR2, ANXA1, ANXA11, ANXA2, ANXA2R, ANXA3, ANXA4, ANXA5, ANXA6, ANXA7, AOPEP, AOX1,
AP1AR, AP1B1, AP1G1, AP1G2, AP1M1, AP1S1, AP1S2, AP1S3, AP2A1, AP2A2, AP2B1, AP2M1, AP2S1, AP3B1, AP3B2, AP3D1, AP3M1, AP3M2, AP3S1, AP3S2, AP4B1, AP4E1, AP4M1, AP4S1, AP5M1,
AP5S1, AP5Z1, APAF1, APBA1, APBA3, APBB1, APBB2, APBB3, APC, APCDD1, APCDD1L, APEH, APEX1, APEX2, APH1A, APH1B, API5, APIP, APLF, APLN, APLP1, APLP2, APMAP, APOA1, APOBEC3B,
APOBEC3C, APOBEC3D, APOBEC3F, APOBEC3G, APOC1, APOC1P1, APOD, APOE, APOL1, APOL2, APOL6, APOLD1, APOM, APOO, APOOL, APP, APPBP2, APPL1, APPL2, APRT, APTX, AQP11, AQP3, AQP5, AQR,
AR, ARAF, ARAP1, ARAP2, ARAP3, ARCN1, AREG, AREL1, ARF1, ARF3, ARF4, ARF5, ARF6, ARFGAP1, ARFGAP2, ARFGAP3, ARFGEF1, ARFGEF2, ARFGEF3, ARFIP1, ARFIP2, ARFRP1, ARG2, ARGLU1, ARHGAP1,
ARHGAP10, ARHGAP11A, ARHGAP11B, ARHGAP12, ARHGAP17, ARHGAP18, ARHGAP19, ARHGAP19-SLIT1, ARHGAP20, ARHGAP21, ARHGAP22, ARHGAP23, ARHGAP24, ARHGAP26, ARHGAP29, ARHGAP31, ARHGAP33, ARHGAP4, ARHGAP42, ARHGAP44, ARHGAP5, ARHGAP5-AS1, ARHGAP6, ARHGDIA, ARHGDIB,
ARHGDIG, ARHGEF1, ARHGEF10, ARHGEF10L, ARHGEF11, ARHGEF12, ARHGEF16, ARHGEF17, ARHGEF18, ARHGEF2, ARHGEF25, ARHGEF26, ARHGEF26-AS1, ARHGEF28, ARHGEF3, ARHGEF37, ARHGEF39, ARHGEF40, ARHGEF5, ARHGEF7, ARHGEF9, ARID1A, ARID1B, ARID2, ARID3A,
ARID3B, ARID3C, ARID4A, ARID4B, ARID5A, ARID5B, ARIH1, ARIH2, ARIH2OS, ARK2N, ARL1, ARL10, ARL13B, ARL14EP, ARL15, ARL16, ARL2, ARL2-SNX15, ARL2BP, ARL3, ARL4A, ARL4C, ARL4D, ARL5A, ARL5B,
ARL5C, ARL6, ARL6IP1, ARL6IP4, ARL6IP5, ARL6IP6, ARL8A, ARL8B, ARL9, ARMC1, ARMC10, ARMC2, ARMC3, ARMC5, ARMC6, ARMC7, ARMC8, ARMC9, ARMCX1, ARMCX2, ARMCX3, ARMCX4, ARMCX5, ARMCX5-GPRASP2, ARMCX6,
ARMH1, ARMH3, ARMH4, ARNT, ARNT2, ARPC1A, ARPC1B, ARPC2, ARPC3, ARPC4, ARPC4-TTLL3, ARPC5, ARPC5L, ARPIN, ARPIN-AP3S2, ARPP19, ARRB1, ARRB2, ARRDC1, ARRDC1-AS1, ARRDC2, ARRDC3, ARRDC4, ARSA, ARSB,
ARSD, ARSI, ARSJ, ARSK, ART3, ART4, ART5, ARTN, ARV1, ARVCF, AS3MT, ASAH1, ASAH2B, ASAP1, ASAP2, ASAP3, ASB1, ASB13, ASB16-AS1, ASB3, ASB5, ASB6, ASB7, ASB8, ASCC1,
ASCC2, ASCC3, ASCL1, ASCL2, ASF1A, ASF1B, ASGR1, ASH1L, ASH2L, ASIC1, ASL, ASNS, ASNSD1, ASPH, ASPHD1, ASPHD2, ASPM, ASPSCR1, ASRGL1, ASS1, ASTE1, ASTN1, ASTN2, ASXL1, ASXL2,
ASXL3, ATAD1, ATAD2, ATAD2B, ATAD3A, ATAD3B, ATAD5, ATE1, ATF1, ATF2, ATF3, ATF4, ATF5, ATF6, ATF6B, ATF7, ATF7IP, ATF7IP2, ATG10, ATG101, ATG12, ATG13, ATG14, ATG16L1, ATG16L2,
ATG2A, ATG2B, ATG3, ATG4A, ATG4B, ATG4C, ATG4D, ATG5, ATG7, ATG9A, ATIC, ATL1, ATL2, ATL3, ATM, ATMIN, ATN1, ATOH1, ATOH7, ATOH8, ATOX1, ATP10A, ATP10D, ATP11A, ATP11B,
ATP11C, ATP13A1, ATP13A2, ATP1A1, ATP1A1-AS1, ATP1B1, ATP1B2, ATP1B3, ATP2A1, ATP2A2, ATP2A3, ATP2B4, ATP2C1, ATP5F1A, ATP5F1B, ATP5F1C, ATP5F1D, ATP5F1E, ATP5IF1, ATP5MC1, ATP5MC2, ATP5MC3, ATP5ME, ATP5MF, ATP5MF-PTCD1,
ATP5MG, ATP5MJ, ATP5PB, ATP5PD, ATP5PF, ATP5PO, ATP6AP1, ATP6AP2, ATP6V0A1, ATP6V0A2, ATP6V0B, ATP6V0C, ATP6V0CP3, ATP6V0D1, ATP6V0E1, ATP6V0E2, ATP6V1A, ATP6V1B2, ATP6V1C1, ATP6V1C2, ATP6V1D, ATP6V1E1, ATP6V1F, ATP6V1G1, ATP6V1G2,
ATP6V1H, ATP7A, ATP7B, ATP8A1, ATP8A2, ATP8B1, ATP8B2, ATP8B3, ATP8B5P, ATP9A, ATP9B, ATPAF1, ATPAF2, ATR, ATRAID, ATRIP, ATRN, ATRNL1, ATRX, ATXN1, ATXN10, ATXN1L, ATXN2, ATXN2L, ATXN3,
ATXN7, ATXN7L1, ATXN7L2, ATXN7L3, ATXN7L3B, AUH, AUNIP, AUP1, AURKA, AURKAIP1, AURKB, AUTS2, AVEN, AVL9, AVPI1, AVPR1B, AVPR2, AXDND1, AXIN1, AXIN2, AXL, AZI2, AZIN1, AZIN2, B2M,
B3GALNT1, B3GALNT2, B3GALT2, B3GALT4, B3GALT6, B3GAT1, B3GAT2, B3GAT3, B3GLCT, B3GNT1, B3GNT2, B3GNT4, B3GNT5, B3GNT7, B3GNT8, B3GNT9, B4GALNT1, B4GALNT2, B4GALNT3, B4GALNT4, B4GALT1, B4GALT2, B4GALT3, B4GALT4, B4GALT5,
B4GALT6, B4GALT7, B9D1, B9D2, BAALC, BAALC-AS2, BABAM1, BABAM2, BACC1, BACE1, BACE2, BACH2, BAD, BAG1, BAG2, BAG3, BAG4, BAG5, BAHCC1, BAHD1, BAIAP2, BAIAP2L1, BAIAP3, BAK1, BAMBI,
BANF1, BANK1, BANP, BAP1, BARD1, BARHL1, BARHL2, BARX2, BASP1, BATF2, BATF3, BAX, BAZ1A, BAZ1B, BAZ2A, BAZ2B, BBC3, BBIP1, BBLN, BBOF1, BBS1, BBS10, BBS12, BBS2, BBS4,
BBS5, BBS7, BBS9, BBX, BCAM, BCAP29, BCAP31, BCAR1, BCAR3, BCAS2, BCAS3, BCAS4, BCAT1, BCAT2, BCCIP, BCDIN3D, BCHE, BCKDHA, BCKDHB, BCKDK, BCL10, BCL11A, BCL11B, BCL2, BCL2A1,
BCL2L1, BCL2L10, BCL2L11, BCL2L12, BCL2L13, BCL2L2, BCL2L2-PABPN1, BCL3, BCL6, BCL6B, BCL7A, BCL7B, BCL7C, BCL9, BCL9L, BCLAF1, BCO1, BCO2, BCOR, BCR, BCRP3, BCS1L, BDH2, BDKRB1, BDKRB2,
BDNF, BDNF-AS, BDP1, BEAN1, BECN1, BEGAIN, BEND3, BEND5, BEND6, BEST4, BET1, BET1L, BEX1, BEX2, BEX4, BFAR, BFSP1, BGN, BHLHA15, BHLHA9, BHLHE22, BHLHE40, BHLHE41, BHMT2, BICC1,
BICD1, BICD2, BICDL1, BID, BIK, BIN1, BIN3, BIRC2, BIRC3, BIRC5, BIRC6, BIVM, BKGD, BLCAP, BLM, BLMH, BLOC1S1, BLOC1S1-RDH5, BLOC1S2, BLOC1S3, BLOC1S4, BLOC1S5, BLOC1S5-TXNDC5, BLOC1S6, BLVRA,
BLVRB, BLZF1, BMAL1, BMAL2, BMERB1, BMF, BMI1, BMP1, BMP2, BMP2K, BMP3, BMP4, BMP6, BMP8A, BMPER, BMPR1A, BMPR1B, BMPR2, BMS1, BMS1P4, BNC1, BNC2, BNIP1, BNIP2, BNIP3,
BNIP3L, BOC, BOD1, BOD1L1, BOK, BOK-AS1, BOLA1, BOLA3, BOLA3-DT, BOLL, BOP1, BORA, BORCS6, BORCS7, BORCS7-ASMT, BPGM, BPHL, BPNT1, BPTF, BRAF, BRAP, BRAT1, BRCA1, BRCA2, BRCC3,
BRD1, BRD3, BRD7, BRD8, BRD9, BRF1, BRF2, BRI3, BRI3BP, BRINP1, BRINP3, BRIP1, BRIX1, BRK1, BRME1, BRMS1, BRMS1L, BROX, BRPF1, BRPF3, BRSK1, BRSK2, BRWD1, BRWD1-AS1, BRWD3,
BSCL2, BSDC1, BSG, BSN, BSN-DT, BST1, BTAF1, BTBD1, BTBD10, BTBD19, BTBD2, BTBD3, BTBD6, BTBD7, BTBD8, BTBD9, BTC, BTD, BTF3, BTF3L4, BTG1, BTG2, BTG3, BTG4, BTN1A1,
BTN2A1, BTN2A2, BTN2A3P, BTN3A1, BTN3A2, BTN3A3, BTRC, BUB1, BUB1B, BUB3, BUD13, BUD31, BYSL, BZW1, BZW2, C10orf53, C10orf67, C10orf88, C10orf95, C11orf24, C11ORF48, C11orf58, C11orf65, C11orf68, C11orf71,
C11orf87, C11orf91, C11orf96, C12orf43, C12orf56, C12orf57, C12orf60, C12orf75, C14orf119, C14orf132, C14orf39, C14orf93, C15orf40, C15orf61, C16orf46, C16orf86, C16orf95, C17orf100, C17orf107, C17orf58, C17orf75, C18ORF21, C18orf32, C18orf54, C19orf12,
C19orf25, C19orf38, C19orf44, C19orf47, C19orf48P, C19orf53, C19orf73, C1D, C1GALT1, C1GALT1C1, C1orf115, C1orf122, C1orf159, C1orf174, C1orf198, C1orf21, C1orf216, C1orf220, C1orf35, C1orf50, C1orf52, C1orf53, C1orf54, C1orf56, C1orf74,
C1QBP, C1QL1, C1QL3, C1QL4, C1QTNF1, C1QTNF2, C1QTNF4, C1QTNF6, C1R, C1RL, C1RL-AS1, C1S, C20orf144, C20orf96, C21orf58, C21orf91, C22orf23, C22orf39, C22orf46P, C2CD2, C2CD2L, C2CD3, C2CD4A, C2CD4B, C2CD4C,
C2CD5, C2orf15, C2orf42, C2orf68, C2orf69, C2orf76, C3, C3AR1, C3orf18, C3orf36, C3orf38, C3orf52, C3orf62, C3orf70, C3orf80, C4orf33, C4orf36, C4orf46, C5orf15, C5orf22, C5orf24, C5orf34, C5orf52, C5orf63, C6orf118,
C6orf120, C6orf132, C6orf141, C6orf52, C6orf62, C6orf89, C7, C7orf25, C7orf57, C8G, C8orf33, C8orf44, C8orf44-SGK3, C8orf48, C8orf58, C8orf76, C8orf82, C9orf163, C9orf40, C9orf43, C9orf50, C9orf72, C9orf78, C9orf85, CA11,
CA12, CA13, CA2, CA3, CA5B, CA5BP1, CA7, CA8, CAAP1, CAB39, CAB39L, CABCOCO1, CABIN1, CABLES1, CABLES2, CABYR, CACFD1, CACHD1, CACNA1B, CACNA1C, CACNA1D, CACNA1G, CACNA1S, CACNA2D1, CACNA2D3,
CACNB1, CACNB2, CACNB3, CACNB4, CACNG2, CACNG4, CACNG6, CACNG8, CACTIN, CACTIN-AS1, CACUL1, CACYBP, CAD, CADM1, CADM2, CADM3, CADM4, CADPS2, CAGE1, CAHM, CALB2, CALCB, CALCOCO1, CALCOCO2, CALCRL,
CALD1, CALHM2, CALM1, CALM2, CALM3, CALR, CALR3, CALU, CALY, CAMK1, CAMK1D, CAMK1G, CAMK2D, CAMK2G, CAMK2N1, CAMK2N2, CAMK4, CAMKK1, CAMKK2, CAMKMT, CAMLG, CAMSAP1, CAMSAP2, CAMTA1, CAMTA2,
CAND1, CAND2, CANT1, CANX, CAP1, CAP2, CAPG, CAPN1, CAPN10, CAPN15, CAPN2, CAPN5, CAPN7, CAPNS1, CAPRIN1, CAPRIN2, CAPS2, CAPZA1, CAPZA2, CAPZB, CARD10, CARD11, CARD16, CARD19, CARD6,
CARD8, CARF, CARHSP1, CARINH, CARM1, CARNMT1, CARS1, CARS2, CASC15, CASC2, CASC3, CASD1, CASK, CASKIN2, CASP10, CASP2, CASP3, CASP4, CASP6, CASP7, CASP8AP2, CASP9, CASS4, CAST, CASZ1,
CAT, CATSPER2P1, CATSPERD, CATSPERE, CATSPERG, CATSPERT, CAV1, CAV2, CBARP, CBFA2T2, CBFB, CBL, CBLB, CBLL1, CBLN2, CBLN3, CBR1, CBR3, CBR4, CBS, CBX1, CBX2, CBX3, CBX3P2, CBX4,
CBX5, CBX6, CBX7, CBX8, CBY1, CC2D1A, CC2D1B, CC2D2A, CC2D2B, CCAR1, CCAR2, CCBE1, CCDC102A, CCDC102B, CCDC106, CCDC107, CCDC110, CCDC112, CCDC117, CCDC12, CCDC121, CCDC122, CCDC124, CCDC126, CCDC127,
CCDC13, CCDC134, CCDC136, CCDC137, CCDC138, CCDC14, CCDC141, CCDC142, CCDC144BP, CCDC144CP, CCDC146, CCDC148, CCDC15, CCDC150, CCDC152, CCDC157, CCDC159, CCDC160, CCDC163, CCDC167, CCDC169, CCDC169-SOHLH2, CCDC170, CCDC171, CCDC174,
CCDC175, CCDC177, CCDC178, CCDC18, CCDC180, CCDC181, CCDC184, CCDC186, CCDC22, CCDC24, CCDC25, CCDC28A, CCDC28B, CCDC32, CCDC34, CCDC38, CCDC39, CCDC40, CCDC42, CCDC43, CCDC47, CCDC50, CCDC51, CCDC57, CCDC59,
CCDC6, CCDC61, CCDC62, CCDC63, CCDC66, CCDC68, CCDC69, CCDC7, CCDC71, CCDC71L, CCDC73, CCDC74A, CCDC74B, CCDC77, CCDC78, CCDC8, CCDC80, CCDC81, CCDC82, CCDC83, CCDC85A, CCDC85B, CCDC85C, CCDC86, CCDC87,
CCDC88A, CCDC88C, CCDC89, CCDC9, CCDC90B, CCDC92, CCDC93, CCDC97, CCDC9B, CCKAR, CCL2, CCM2, CCNA1, CCNA2, CCNB1, CCNB1IP1, CCNB2, CCNC, CCND1, CCND2, CCND3, CCNDBP1, CCNE1, CCNE2, CCNF,
CCNG1, CCNG2, CCNH, CCNI, CCNI2, CCNJ, CCNJL, CCNK, CCNL1, CCNL2, CCNO, CCNT1, CCNT2, CCNYL1, CCP110, CCPG1, CCR10, CCS, CCSAP, CCSER1, CCSER2, CCT2, CCT3, CCT4, CCT5,
CCT6A, CCT6A2P, CCT6A3P, CCT6B, CCT7, CCT8, CCZ1, CCZ1B, CD109, CD14, CD151, CD160, CD164, CD1D, CD200, CD248, CD274, CD276, CD2AP, CD2BP2, CD302, CD320, CD34, CD38, CD40,
CD44, CD46, CD47, CD55, CD58, CD59, CD63, CD68, CD72, CD74, CD81, CD82, CD83, CD8A, CD9, CD99L2, CDA, CDADC1, CDAN1, CDC123, CDC14A, CDC14B, CDC16, CDC20, CDC20B,
CDC23, CDC25A, CDC25B, CDC25C, CDC26, CDC27, CDC34, CDC37, CDC37L1, CDC40, CDC42, CDC42BPA, CDC42BPB, CDC42BPG, CDC42EP1, CDC42EP2, CDC42EP3, CDC42EP4, CDC42EP5, CDC42SE1, CDC42SE2, CDC45, CDC5L, CDC6, CDC7,
CDC73, CDCA2, CDCA3, CDCA4, CDCA5, CDCA7, CDCA7L, CDCA8, CDCP1, CDH10, CDH11, CDH12, CDH13, CDH18, CDH19, CDH2, CDH24, CDH4, CDH5, CDH6, CDH9, CDHR1, CDHR2, CDIN1, CDIP1,
CDIPT, CDK1, CDK10, CDK11A, CDK11B, CDK12, CDK13, CDK14, CDK15, CDK16, CDK17, CDK18, CDK19, CDK2, CDK20, CDK2AP1, CDK2AP2, CDK4, CDK5, CDK5R1, CDK5R2, CDK5RAP1, CDK5RAP2, CDK5RAP3, CDK6,
CDK7, CDK8, CDK9, CDKAL1, CDKL1, CDKL2, CDKL3, CDKL4, CDKL5, CDKN1A, CDKN1B, CDKN1C, CDKN2A, CDKN2A-AS1, CDKN2AIP, CDKN2B, CDKN2B-AS1, CDKN2C, CDKN2D, CDKN3, CDNF, CDO1, CDON, CDPF1, CDR2,
CDR2L, CDRT15P3, CDS1, CDS2, CDT1, CDV3, CDYL2, CEACAM1, CEBPA, CEBPB, CEBPD, CEBPG, CEBPZ, CECR2, CECR7, CELF1, CELF4, CELF6, CELSR1, CELSR2, CELSR3, CEMIP, CEMP1, CENATAC, CENPA,
CENPB, CENPBD1P, CENPC, CENPE, CENPF, CENPH, CENPI, CENPK, CENPL, CENPM, CENPN, CENPO, CENPP, CENPQ, CENPS, CENPS-CORT, CENPT, CENPU, CENPV, CENPW, CEP104, CEP112, CEP120, CEP126, CEP131,
CEP135, CEP15, CEP152, CEP162, CEP164, CEP170, CEP170B, CEP19, CEP192, CEP250, CEP290, CEP295, CEP350, CEP41, CEP44, CEP55, CEP57, CEP57L1, CEP63, CEP68, CEP70, CEP72, CEP76, CEP78, CEP83,
CEP85, CEP85L, CEP89, CEP95, CEP97, CEPT1, CERCAM, CERK, CERKL, CERS1, CERS2, CERS4, CERS5, CERS6, CES2, CETN2, CFAP119, CFAP161, CFAP184, CFAP206, CFAP20DC, CFAP210, CFAP263, CFAP276, CFAP298,
CFAP299, CFAP300, CFAP410, CFAP418, CFAP65, CFAP68, CFAP77, CFAP90, CFAP97D1, CHCT1, CHLSN, CIMIP2C, CIMIP5, CIMIP6, CIROZ, CLBA1, CLMB, COA8, COQ8A, COQ8B, COXFA4L3, CPAP, CPLANE1, CRYBG1, CSTPP1,
CYBC1, CYREN, CZIB, DCPH1, DEMA1, DEPP1, DEUP1, DGLUCY, DIPK2A, DMAC2, DMAC2L, DNAAF19, DNAAF8, DNAAF9, DNAI7, DOCK8-AS1, DORIP1, DRC2, EMSY, EPCIP-AS1, EPOP, ERG28, FAAP100, FAAP20, FAAP24,
FAM120A2P, FAM174C, FAM241A, FBXW10B, FERRY3, FIMP1, FIRRM, FMC1, FNDC11, FSAF1, GATD3, GET3, GOLM2, GON7, GPAT3, GPAT4, GPRASP3, GRK2, GRK3, HAPSTR1, HDHD5-AS1, HDIP1, HIKESHI, HOATZ, HPF1,
HROB, IFTAP, IHO1, ILRUN, INAVA, INSYN1, INTS13, INTS15, IRX2-DT, JHY, KCNJ5-AS1, KICS2, KNL1, KYAT1, KYAT3, LIAT1, LINC01621, LINC02693, LINC02872, LINC02875, LINC02897, LINC02908, LINC03042, LTAP1, LY6S-AS1,
MACIR, MAIP1, MAPDA, MCUB, METTL26, MICOS13, MIR1915HG, MISO1, MIX23, MOSMO, MRNIP, MTNAP1, MTRES1, MTRFR, MYG1, NAXD, NAXE, NCBP3, NDUFAF8, NICOL1, NKAPD1, NOCT, NOPCHAP1, ODAD1, ODAD2,
ODAD3, ODR4, PAK6-AS1, PALM2AKAP2, PAXX, PCOTH, PEAK3, PEX39, PGCKA1, PGGHG, PHAF1, PIERCE1, PKD1L1-AS1, POLR1G, POPDC1, POPDC1-AS1, PRMT2IP, PRXL2C, QNG1, QTGAL, RAB5IF, RBIS, REX1BD, RIMOC1, RIOX1,
RLIG1, RMC1, RMP64, RNF32-DT, RPP38-DT, RTL10, RTRAF, RUSF1, S1PR3, SAMTOR, SELENOH, SGF29, SHFL, SHLD1, SLF1, SLIRP-OT1, SMIM29, SNHG28, SNHG32, SPACA9, SPINDOC, SPMAP1, SPMIP4, SPMIP5, SPOUT1,
SPRING1, STMP1, STUM, SVBP, TCIM, TEDC1, TEDC2, TIMM29, TLE5, TMEM121B, TMEM132E-DT, TMEM250, TMEM266, TMEM267, TMEM268, TOP6BL, TRAPPC14, TRIR, TRMO, TSLIG2, TWNK, UQCC6, VMA22, VPS35L, VPS50,
VSIR, WASHC3, WDCP, XTBD1, YJU2, YJU2B, YWHAH-AS1, ZFTA, ZNF22-AS1, ZNG1A, ZNG1B, ZNG1C, ZNG1E
